Organism: Homo sapiens
Source: Harmonizome dataset GO Biological Process Annotations 2025
Set type: biological process
Association: gene-biological process associations from curated gene annotations
Measurement: association by literature curation

Genes (47):
- DNAJA1 (DnaJ heat shock protein family (Hsp40) member A1)
- USP6 (ubiquitin specific peptidase 6)
- ACTG1 (actin gamma 1)
- REEP5 (receptor accessory protein 5)
- RAB25 (RAB25, member RAS oncogene family)
- POTEF (POTE ankyrin domain family member F)
- CLDN19 (claudin 19)
- GAPVD1 (GTPase activating protein and VPS9 domains 1)
- POFUT2 (protein O-fucosyltransferase 2)
- CLDN10 (claudin 10)
- PTPRN (protein tyrosine phosphatase receptor type N)
- SNCA (synuclein alpha)
- ICA1L (islet cell autoantigen 1 like)
- LRRK2 (leucine rich repeat kinase 2)
- YRDC (yrdC N6-threonylcarbamoyltransferase domain containing)
- CLDN3 (claudin 3)
- MUL1 (mitochondrial E3 ubiquitin protein ligase 1)
- TRAT1 (T cell receptor associated transmembrane adaptor 1)
- LYSET (lysosomal enzyme trafficking factor)
- MYO6 (myosin VI)
- ICA1 (islet cell autoantigen 1)
- RAB11FIP3 (RAB11 family interacting protein 3)
- DDI2 (DDI proteasomal shuttling factor 2)
- PTPRN2 (protein tyrosine phosphatase receptor type N2)
- WWC1 (WW and C2 domain containing 1)
- PRKN (parkin RBR E3 ubiquitin protein ligase)
- PINK1 (PTEN induced kinase 1)
- ARL6IP5 (ARF like GTPase 6 interacting protein 5)
- PLD2 (phospholipase D2)
- WDR44 (WD repeat domain 44)
- SLC30A8 (solute carrier family 30 member 8)
- NRP1 (neuropilin 1)
- FES (FES proto-oncogene, tyrosine kinase)
- DYNC1LI1 (dynein cytoplasmic 1 light intermediate chain 1)
- SCFD1 (sec1 family domain containing 1)
- VAMP2 (vesicle associated membrane protein 2)
- TMEM102 (transmembrane protein 102)
- PRKCSH (PRKCSH beta subunit of glucosidase II)
- SAR1B (secretion associated Ras related GTPase 1B)
- SURF4 (surfeit 4)
- DISP3 (dispatched RND transporter family member 3)
- REEP6 (receptor accessory protein 6)
- FGF23 (fibroblast growth factor 23)
- MBTPS1 (membrane bound transcription factor peptidase, site 1)
- RAB11A (RAB11A, member RAS oncogene family)
- CDK5 (cyclin dependent kinase 5)
- LEPROT (leptin receptor overlapping transcript)

Gene set: regulation of transport
Any process that modulates the frequency, rate or extent of the directed movement of substances (such as macromolecules, small molecules, ions) into, out of or within a cell, or between cells, by means of some agent such as a transporter or pore. (Gene Ontology, GO_0051049)
Link: http://amigo.geneontology.org/amigo/term/GO:0051049
